inositol phosphate-mediated signaling (GO:0048016)
Danio rerio, FishEnrichr library GO Biological Process 2018

Set type: genes annotated to a Gene Ontology biological process

Genes (11):
ppp3cb ppp3ca nfatc2a nfatc3b LOC571865 nfatc4 nfatc1 inpp5l nfat5a nfat5b nfatc3a
